Macrophage Intestine Mouse
Mus musculus, Enrichr library CellMarker 2024

Set type: marker genes of a cell type
Resource: http://bio-bigdata.hrbmu.edu.cn/CellMarker/

Genes (17):
Ccl2, Nlrp3, Il10, Hes1, Ifitm3, Cd81, Cx3cr1, Itgax, Klf2, Adgre1, Cd9, Cd14, Mrc1, Ccl8, Runx3, Ccr2, Rel
